Organism: Rattus norvegicus
Source: Alliance of Genome Resources disease annotations
Evidence codes: IEA electronic annotation

Associated genes (1):
- Gbe1 (1,4-alpha-glucan branching enzyme 1): implicated via orthology, IEA based on GBE1 (Hsa), GLC3 (Sce), Gbe1 (Mmu)

Disease: glycogen storage disease IV
A glycogen storage disease that has material basis in homozygous or compound heterozygous mutation in the GBE1 gene, which encodes the glycogen branching enzyme, on chromosome 3p12.
Identifier: DOID:2750
Synonyms: amylopectinoses; amylopectinosis; Andersen's Disease; Andersen Disease; Brancher deficiencies; Brancher Deficiency
Parent terms: is a autosomal recessive disease; is a glycogen storage disease
